Gene list: Self-reported ankylosing spondylitis 20002 1313
Species: Homo sapiens
Database: Enrichr library UK Biobank GWAS v1
Set type: genes mapped to variants associated with a trait
Resource: https://www.ukbiobank.ac.uk/tag/gwas/

Genes (13):
OR5V1, HLA-B, PPT2, ZSCAN31, TRIM26, NOTCH4, CEP250, TRIM27, HLA-DQA2, MICA, IER3, BRINP1, NEU1
